Structure: antennal lobe projection neuron adPN
Species: Drosophila melanogaster
Database: Alliance of Genome Resources curated wild-type expression
Description: Any antennal lobe projection neuron (FBbt:00007422) that develops from some neuroblast BAmv3 (FBbt:00067346).
Identifier: FBbt:00067349
Synonyms: ad PN; adPN
Parent terms: is a antennal lobe projection neuron; is a BAmv3 lineage neuron
Child terms with annotated genes: adult antennal lobe projection neuron adPN (6)

Genes expressed here (3):
- acj6 (abnormal chemosensory jump 6): (adult stage, in situ reporter) PMID:20808769
- tup (tailup): (pupal stage P5(ii), immunohistochemistry) PMID:17276922
- ct (cut): (pupal stage P5(ii), immunohistochemistry) PMID:17276922; (adult stage, immunohistochemistry) PMID:17276922

Further genes annotated to more specific terms (4):
Ten-m, zfh2, Chi, Eaat2
